hsa-miR-146b-5p
Homo sapiens, ENCORI (starBase), predicted sites supported by Argonaute CLIP-seq

Targets (1225):
CDR2, MTUS1, ITFG1, TBC1D16, USP33, STRN4, EFS, ZNF614, LETM1, PABIR2, RALGAPB, EP400, GABRA1, PPM1A, UBE2G1, PSAT1, ADGRE5, RARG, ATMIN, HSP90AA1, SYNJ2, MAP4K4, KBTBD2, JUN, JCAD,
ARL6IP1, TOR1B, USP54, LPIN2, TMEM33, PSAP, ARNT2, UBE2E2, RPS15, ZNF3, SEPTIN2, SRF, NUP155, PTBP1, CKAP4, PTPN11, ARHGAP26, HS2ST1, SLC10A3, ATP6V0D1, NXT2, COPS8, MEAF6, TRMT6, A2M,
CNOT6L, ABCC1, NIN, PMAIP1, MTPAP, SESN3, SENP2, CHRNA2, CLEC2D, SLC38A1, ST8SIA4, C2orf68, MBNL3, PRKAA2, SLC7A1, SUPT16H, CD44, SOWAHC, MNT, SELENON, CYB5D1, CDS1, NFATC2IP, PPP2R5E, IL6,
HADHA, NPTX1, PHF6, REL, PPP1R16B, HYOU1, IPO9, RBM26, TMEM123, ZNF367, SMG6, AC004687.2, FCF1, SSNA1, COPA, METTL21A, ERLEC1, RRAGA, LPGAT1, UBE2W, CCDC6, KIF1C, ASXL2, MIB1, MSI2,
PTPA, CKAP2, SLC4A7, CDK6, CDIPT, COMMD9, RPL31, NPR3, CPEB3, CREBL2, BICD2, BBS10, SYT1, PLXNA2, SF1, PHKB, FLNA, TMX3, WDR47, ZBTB6, EPB41L4A, PDS5A, SPAST, PUS7, TOR1A,
ATAD1, OPA1, KCNG3, RAB3B, NISCH, SH3RF1, PPP1R15B, YES1, ACLY, GFRA1, KAT7, SLC39A1, PRP4K, ZDHHC7, B4GALT5, INPPL1, JPT2, CTDSP2, GINM1, ERRFI1, PELI2, TM9SF2, GATA4, AL358472.7, HSPA4,
DCAF7, RFX7, SIK3, SGCB, VOPP1, BCL9, ESYT2, FGFBP3, SCCPDH, SOX5, AEN, PROM2, RALBP1, EXOSC2, DTNA, NAA60, SPTBN1, MMRN1, RAB1B, SLC2A3, KIF2C, ELF2, RNF169, CD59, AC068547.1,
KLF7, TULP4, TTC14, RIMS4, ADAT1, AKT2, ADD1, PALM2AKAP2, KRAS, PMF1, GTPBP1, ZC3H4, POU2F2, UBQLN4, CERK, PDS5B, NID1, FOXK1, BRK1, FOXO3, MRFAP1L1, MPHOSPH6, SEMA6A, RAB3IP, NME1,
CTDSPL, CASP2, RAF1, POU2F1, C1orf198, NF2, IKBKB, ABCC10, EFNB2, B3GNT2, CREB3L2, ITPKB, LCOR, APMAP, COX15, JMJD1C, GNB4, SFMBT1, USP25, STIM2, LY75-CD302, ELAVL1, TCF4, CRY1, STARD7,
IGFBP4, FOXP1, SETD2, NHLRC2, ASS1, EPG5, ZNF292, G3BP2, VAT1, PPIL2, BMP2K, RER1, WDR4, SERINC1, PODXL, DCAF12, RFXAP, UTRN, AL391628.1, BRPF3, ERC1, BCL2L11, GOT1, GGA2, UBR4,
TNRC6A, SYNCRIP, PDPR, DCUN1D4, LPL, NUDCD3, SEC23IP, SOX4, PRKAB2, LBR, IGFBP5, PRKCI, KLF3, MTA2, GPX3, ANKFY1, SAMD9L, SMAD3, ST13, SYNGR2, AKAP6, DKC1, CARD10, NFE2L1, RCAN2,
PMEPA1, FAM219B, RHEB, ATP11A, ANKMY2, RMDN3, RBM25, AP000295.1, TRAF6, SNIP1, MMS22L, TNS4, SAR1A, TUSC2, DMXL2, SLC25A44, NRF1, PXN, PRR12, GCC2, RAB23, PHLPP2, GPR107, SPINDOC, ZFX,
KDSR, USP3, SPCS1, MKLN1, TMEM214, PRKAR2A, ZNF92, HINT1, CELF2, USP24, HNRNPD, EIF4A2, TADA2B, SLC30A6, SLC38A2, ROBO4, ZMYND19, MTAP, FBXO21, FRY, RIGI, ANKH, DYNLL2, SUPT4H1, FN1,
ARL5A, CAMSAP1, WRAP73, POLR2M, SUV39H1, ADAM19, KPNA6, MSL1, UBE2Z, FAM199X, ADCY9, PRRX1, TRAM2, RNF144A, ELMOD2, ROR1, LIFR, GATC, ABLIM1, ACAT1, GNG2, DENND11, FYCO1, SET, CEMIP,
SERTAD2, RPS6KA4, NECTIN1, PPARGC1A, DNAJB14, MFSD2A, UGP2, COPS7B, KDM7A, TRAK2, HAPSTR1, TRAPPC10, RABL3, MDFIC, MED26, SYNPO, EML4, ARHGEF2, IPPK, WDR36, INTS15, ZNF678, MMGT1, LRRFIP2, EAF1,
THSD4, AKAP1, SCAMP1, PHF12, CHST14, ALKBH5, FRYL, TERF1, RAB3GAP1, CLSTN1, PRKACB, ATP5MC2, LDB3, BTBD7, MXD4, CADM2, PRC1, RTF2, CLTA, MTPN, MED20, AMOTL2, DCAF17, MCFD2, IMPDH1,
ZNF148, TNFRSF10D, TPM1, TANC2, PPP3CA, HSPB8, NMT1, TSPYL1, SMG7, OAZ2, FIS1, ZNF619, RRBP1, SNX30, SRXN1, TSN, LIMD1, DNAJA2, SSH1, RNF26, CERS2, SH3PXD2A, NCOA7, TET2, EARS2,
ATG16L1, DPF2, MAP3K8, HNRNPC, BCAT2, EGFR, ZNF275, SEMA6B, B4GALT3, CISD1, CAMSAP2, NUDT21, ATP13A3, NCR3LG1, KLHL42, SNX5, FBXL5, ZFYVE1, CD93, LAD1, RALB, IST1, SEC61A1, FLOT2, CCK,
TGIF1, TRAM1, FBXL17, MVB12A, CDKN1A, ARF5, HIF1AN, MKRN1, IGF1R, N4BP1, FBXO3, SCRN3, TMEM245, PEG10, EYA4, KIAA0408, NEMP1, RNF14, TFAM, SACS, RAB18, LIN7C, PPHLN1, ROCK2, AGO1,
TMEM185B, C18orf32, ZKSCAN5, STAT1, BAG1, MTR, CYP51A1, CYBRD1, AC012184.2, GLDN, ZNF106, CNOT6, GTF3C4, ATP5MC3, NT5DC1, SSR3, RAB2B, OSBPL2, TARDBP, ZNF592, NUP58, GATD1, SPTLC1, KAZN, TMEM167A,
NUMB, DNAJC16, FBRS, CNIH4, EIF3J, CD34, KLHL31, NDEL1, ARPIN-AP3S2, DUSP22, GINS1, UPF1, COL6A3, CLSTN2, YPEL2, OSBP, DNAJC5, HNRNPH3, MRFAP1, SQSTM1, CD109, METTL9, IDS, TXNIP, BACH1,
MIEF1, TLCD5, NR2C2AP, TLR4, GPRC5B, MLLT11, DDX17, HADHB, BGN, ORAI3, AP2B1, BCLAF1, AC020907.6, BPNT1, SDC1, FADD, PDE7A, STK17B, RPL17-C18orf32, CALM3, ARPP19, EGR3, SH3PXD2B, HELZ, FBXW7,
MYADM, MLXIP, ANK2, SMIM30, ANKRD46, ZNF740, SELENOI, ULK1, ZNF264, CBX3, SOCS4, MYO1B, STK4, AUTS2, GATAD1, SH3BP5L, PIEZO2, FOXQ1, ERGIC2, TMEM63C, PNPLA8, RBFOX1, CAVIN1, SLC35E3, ZNF253,
ATAD3B, CHUK, THRB, CAPNS1, NKIRAS2, CEP170B, STX12, ACTA2, MAPK14, PRKCE, DST, TRIM8, SECISBP2L, FAM43A, HK2, SEMA3C, STAU1, HSPA13, SH3GL1, RALGPS2, PTMA, TBL1XR1, REPIN1, TTPAL, IMPA2,
MEGF9, CCDC93, DNAJB4, SRSF1, RBM39, LGALS8, MAP1B, KDM2A, BCAT1, ITPRID2, PAFAH1B1, PRKACA, TIFA, IER5, NAA50, C1QBP, CAPRIN1, RIPOR2, TMEM109, NDUFA2, ZNF629, CSE1L, KDM5A, ZDHHC3, RNF4,
MEPCE, USP22, CDK1, UBE2G2, SPOP, ZNF416, HNRNPUL2, TSPOAP1, RNF114, SGSM2, BDNF, PCBP1, DYRK2, TIMM23, TUBA1A, MAP3K21, ERLIN2, TSR3, TPM4, RPRD2, FAM168B, TSC22D1, APC, PER1, NBR1,
AL121758.1, SLC16A9, FAM120AOS, RGS5, PDE3A, MLLT1, NFIX, TGFBR2, CHMP4B, GABPA, AL353671.1, COA7, FBXO30, HYCC2, THAP5, LASP1, TMEM101, MLEC, FBXO10, EDEM3, SPTAN1, LIPG, PARD6B, MRPL19, SFXN2,
YWHAG, STK40, WDR45B, SLC35F1, SBF2, FBXW11, STK17A, GPRASP2, ARFGAP2, LFNG, AGBL5, WIPF2, CLASP2, CTSB, MTMR9, SLC12A6, AFF4, CREB5, SDCBP, PSMD7, SLC1A2, KLHDC3, XPO1, BAHD1, FOXD2,
ATXN10, BZW1, FOXJ2, SH3RF3, KDM6B, CD46, PLEKHG3, SLC29A1, ARK2N, OTUB1, DCK, KCNK5, RARA, OTUD4, MRPS10, TBC1D20, DPP3, SDE2, CADM1, GNS, REEP5, ACVRL1, SLC11A2, PUM2, DRG2,
ZBTB41, CNST, PGR, SRPK1, ID2, SEC16A, SPIN4, CAPZA1, CALR, VTI1B, PRDM2, CAPZB, SLK, GIT2, RBM14-RBM4, KDM2B, SPG21, SLC1A4, HOXA9, RGS4, OSGIN2, TMPPE, TSPAN14, UBR5, TRIM16,
SLC1A1, SCP2, SUMO3, CHTF8, PHF20L1, ARFGEF3, MOSMO, DPPA4, E2F3, SMCR8, TEX261, QKI, TRIM28, G3BP1, PDGFA, IFNAR2, KLHL5, POLR2E, NPLOC4, RAC1, CCNJ, TRIM37, MED1, HECTD2, RBM4,
CAT, CD47, MXD1, TXLNG, MAPK8IP1, PKN2, ABHD2, BTG2, GRWD1, MYO5A, COASY, STOML1, ABCC5, PHF2, GALNT10, EIF4EBP2, PWWP3A, STX3, GJC1, CSGALNACT2, ZNF595, DPYSL2, FBXW2, CYTH1, AP3M1,
STXBP1, ANO7, NKTR, CBX5, AVL9, ZNF540, PAG1, FLT4, MTHFD2, SERP2, SNX6, BMPR2, SLC30A9, MOB4, PHF8, KHDRBS1, BRD3, PLEK, SRPRB, WBP2, CHD9, FXYD3, SARAF, ANKRD52, TBX3,
RBL1, CCNL2, ZNF644, NACC1, SLC9A2, RFTN2, RRP15, BRCA1, DKK3, FRS2, FAM8A1, ZBTB34, DYNC1I2, MPHOSPH8, MN1, STK35, ATP2B1, LGALS3BP, CSNK1E, HLA-C, DERPC, ELOVL5, ARID3A, PPP1R12B, PPP2R2A,
PPFIA1, YWHAB, VPS50, NCAPG, ANAPC13, MPEG1, DCAF5, CIPC, CDKN3, SKIL, ATP8B2, ZNF652, MGAT4A, ZNF273, PAICS, KLHL15, BACE1, ESR1, PAQR5, MECP2, RO60, NUAK2, DLG1, NRP2, ADGRG1,
RBM42, CHML, FKBP1A, SH3BGRL2, BMPR1A, ARL8A, ETF1, SOCS5, PSD4, ANXA7, CELF1, SAP30BP, DDX19A, LIMCH1, DUSP16, CAPN2, TP53INP1, SEC24A, STK10, SCD, PATL1, MTF1, WASF3, POLDIP3, UBR1,
ARRDC1, ZCCHC14, ZC3H14, TTL, TMEM39A, NFIB, PTPRA, PLEKHB1, PCYOX1, SCML2, PSENEN, SMU1, PACS1, COL5A1, TAF8, SLC1A5, SLC7A2, PRMT6, AKT1S1, EIF4G2, EVI5, FZD3, RABEP1, SFRP1, ATP2B2,
PNRC2, CILK1, SDC4, YEATS4, KCTD15, PDHA1, FBXO28, PNPO, ZNF841, GNAI2, SFXN1, STXBP5, MINDY2, PCMTD1, KDELR1, PLEKHB2, SORT1, MARK2, WARS1, AC104452.1, ZNF217, EIF1B, ZBTB2, ALPP, CUL5,
YAP1, CACNA2D1, LSM4, CYFIP2, C1orf210, GABRB3, LNPK, PHC2, RBM8A, CDK12, VPS13D, FRMD8, DNAJC6, HECTD1, KMT2C, SLC23A2, FXYD6, SH2D1B, ZDHHC9, ZNF138, SERBP1, NOLC1, SLC6A6, TOR4A, LYSMD1,
SSR1, EXOSC6, SLC25A17, TRAPPC13, YRDC, GRSF1, NPTN, RERE, CBL, SLF2, APPL1, FBXL3, EIF4B, CPM, BAZ2B, PDZD2, USP37, WSB2, HMG20A, ZFAND5, TOR1AIP2, PAK2, STMN1, HHIP, ASAP1,
SPIN1, SON, ETS2, BAIAP2L1, CD80, DCP2, MARK4, TCEAL4, CNOT4, PLAGL1, NOTCH2, RPL5, ZNF322, MARCHF5, ABHD17C, ZFYVE26, PCBP4, PTCH1, MTG2, AP3S2, PGK1, BABAM1, FURIN, PTAR1, SEPTIN9,
STK38, MPDU1, KCTD3, RCAN1, EPB41, RPS6, CHKA, RCHY1, BCAS1, TOMM34, SLC7A5, ERBB4, SLC39A10, HSPG2, GM2A, CIAO1, CMTM6, SYNJ1, TMEM135, TCIRG1, TAF1, SHTN1, MPZL1, RUFY2, LY75,
PPP2R1B, ATG9A, ALG10, PPM1K, B4GALT4, DIO2, STK25, KRT80, ZNF451, GRPEL2, KCTD20, LAMP1, MIDN, MAPK1, C8orf33, PTK2, CASP7, TMED3, AC036214.3, AC010463.1, PDLIM1, CDC42SE1, ACER3, PIK3R3, BSG,
PPM1B, AC068946.2, SRGAP1, RNF44, GDI1, IQGAP1, LARP4B, UBFD1, PHYHIPL, ATG12, CDK5R1, SLC25A37, EGR1, CAMK2D, ZNRF2, PRDM13, IFNAR1, DIP2B, COPZ1, KLHL28, GALC, PTPN1, CYTH3, LEPROT, ONECUT2,
PRPS1, GPM6B, EXOC8, PHLDB1, FAM114A1, NFAT5, SCML1, RAD1, INSIG1, ZNRF3, CALM1, ITGAV, MRPL37, EIF2AK1, MRPS28, NRAS, HOXB8, ERAL1, LANCL1, UBN2, SRSF6, HCFC2, MOB1B, MARCKSL1, UBTF,
ATP6V1H, GOLM1, ZMIZ1, ALG10B, HIPK3, CHEK1, CCDC50, SNTB2, TMEM250, LPP, TK1, SKP1, HNF4A, MARCHF6, HMGB3, DMAC2, WWC2, DBT, TRIB3, PITHD1, KRT10, RABGAP1, CHMP1B, ARID3B, HIPK1,
SUB1, RNF34, LIN28B, CCT2, OAS2, SIKE1, CLINT1, COQ8A, CYP7B1, ZC3H6, FHL1, NCOA5, CAMTA2, CRTAP, TANC1, NICN1, AKAP11, ITM2C, RBM33, SUPT6H, TMED9, IRAK1, UBXN2B, SPTLC2, ARF6,
SLC35A1, DNTTIP2, HECA, SDAD1, HS3ST3B1, LSM14B, AL096711.2, PTGFRN, TMED2, LONP2, SMAD2, MRE11, SIN3A, SAMD8, PRCP, PIGN, ADAR, DDAH1, ARHGAP5, DHX36, STC1, ITPRIPL2, ARL2BP, AC244197.3, USP9X,
GATD3, HSPA9, MAT2A, ADGRL2, GPCPD1, ITSN1, ITCH, ZBTB44, PHLDA1, MYZAP, EXTL3, CDH11, ZNF207, GNL3, MFSD6, VIM, CD276, SUN1, MYBL1, ATXN1L, IVNS1ABP, KMT2D, HACD2, RHOA, PI4KB
